Organism: Macaca mulatta
Source: Gene Ontology annotations
Aspect: biological process
Evidence codes: IEA electronic annotation

Genes annotated directly (2):
- EP300 (E1A binding protein p300): involved in, IEA
- CTPS1 (CTP synthase 1): involved in, IEA

Further genes annotated to more specific terms (2):
BAZ1B, SMARCA5

GO term: negative regulation of chromosome condensation
Any process that stops, prevents or reduces the frequency, rate or extent of chromosome condensation.
Identifier: GO:1902340
Synonyms: down regulation of chromosome condensation; down regulation of eukaryotic chromosome condensation; down regulation of nuclear chromosome condensation; down-regulation of chromosome condensation; down-regulation of eukaryotic chromosome condensation; down-regulation of nuclear chromosome condensation
Parent terms: is a regulation of chromosome condensation; is a negative regulation of chromosome organization
Regulates: negatively regulates chromosome condensation
Child terms with annotated genes: negative regulation of mitotic chromosome condensation (2)
